Increased T-helper 17 Cell Number MP:0010219
Mus musculus, Enrichr library MGI Mammalian Phenotype Level 4 2024

Set type: genes associated with a phenotype
Resource: http://www.informatics.jax.org/

Genes (11):
Ackr4, Adcyap1, Bsg, Dusp14, Ier3, Il17ra, Il2, Nfil3, Unc93b1, Vsig4, Vtcn1
